Organism: Homo sapiens
Source: Enrichr library PanglaoDB Augmented 2021
Set type: marker genes of a cell type
Resource: https://panglaodb.se/

Genes (214):
CLEC12A, ALOX12, CD226, ITGAM, ABCC4, IL33, PF4, GMFG, FCGR3B, GIMAP7, PPBP, ATP2A3, CAVIN2, GRAP2, ADGRE3, AGPAT1, SIRT3, AOAH, RAP1B, MFSD2B, ALOX5AP, PTGS2, P2RY13, FERMT3, F11R,
SCARB1, CD300A, S100A12, NCF1, CCR3, LRRC25, LST1, LCP2, CSF2RB, CD109, NOD2, TREML1, SLC2A3, ITGA2, TLR1, SPN, TYROBP, MPEG1, CD40, GP1BB, FCN1, GPX1, AQP9, PRKAR2B, NOX5,
ABCA3, F7, CD300C, ITGAX, ITGA2B, HK3, SIRPB2, RNASE6, VWF, LY86, CD9, MAP3K7CL, ATP8A1, GP1BA, MMRN1, MNDA, H3C10, HLA-A, CXCR2P1, H2BC12, P2RY12, ARHGAP10, ITGB2, GP9, LILRB2,
CD46, LSP1, NFAM1, SMOX, TBXAS1, CCR1, HCK, CD300LF, CXCR4, ACKR3, CSF3R, ERO1A, MAPK14, FGL2, SELL, VNN2, CCL5, CDKN2D, ILK, SERPINE1, NCF4, LTBR, S100A9, OST4, NCF1B,
P2RX1, WIPF1, PECAM1, PRKCD, DPEP2, CD84, PREX1, DAB2, ARHGDIB, CYP2U1, NRGN, SELP, TLR8, LRRC32, CLEC10A, LAPTM5, PPDPF, F13A1, MYO1F, TNFSF14, F2R, PIK3R6, CD69, F5, CCR4,
FPR2, CLEC1B, AIF1, GIMAP1, PALLD, C3AR1, ADGRE5, TREML2, SIGLEC9, PTGS1, THEMIS2, NCF1C, SIGLEC7, CD40LG, CASP1, CYTH4, PDZK1IP1, CXCL14, ADAM10, C11orf21, IL1A, TREM1, GIMAP8, CD300LB, HLA-E,
ANGPT1, SPI1, CD36, PDLIM1, SASH3, MPL, TNFRSF1B, HCLS1, FCGR3A, NCOA4, SLC17A9, GP5, CD93, FCGR2A, TUBB1, CA2, SELPLG, FCER1G, CD244, GIMAP6, FGR, GIMAP5, NCF2, ALDH2, ITGB3,
FPR1, BIN2, MYL9, GIMAP4, EVI2B, PLEK, RTL8B, JAML, CTSA, DOK2, LGALS8, SPARC, FHL1, TMEM71, VEGFA, CRLF2, SLC26A4, HFE, C1orf162, BGLAP, STX11, GNG11, TLR4, CCR2, RASGRP2,
THBS1, LYZ, LILRA1, TLR6, SRGN, RGS18, CARD16, GAPT, CTSS, MPIG6B, PTCRA, ESAM, SH3BGRL2, CEACAM4

Gene list: Platelets
